# VDR (vitamin D receptor)

Organism: Homo sapiens
Source: ChEA3 tissue library, ovary
Content: genes co-expressed with the factor in samples of this tissue

Co-expressed genes (300):
DPEP1, KRT18P48, RP11-719K4.3, KRT18P49, AC004938.5, TMEM238L, RP11-156F23.2, PYCARD, GAPDHP67, RP11-319C21.1, KRT18P46, PHB1P14, RPL30P4, AC074121.4, SLC25A5P3, RPL7AP65, CYP2S1, RPL21P103, CYCSP38, RP11-626A5.2, RP11-546B8.5, AC006539.2, OR7D1P, RP11-230C9.1, RP11-43A1.1,
APOBEC1, RP11-68D16.1, GAPDHP42, RP11-680G24.1, PRMT5P1, RP11-432I13.5, RP11-701B6.1, ATG4AP1, RP11-160N1.11, DEFA6, OLFM4, RP11-807E13.2, PARP4P3, CHCHD2P5, PCDH8P1, AP000275.64, RP4-682E18.1, KRT18P66, MTND4P11, XXBAC-B444P24.10, DUX4L28, ALG3P1, RP11-123C5.5, DAMA-236L13.19, RP11-535N6.2,
RP11-169D4.3, FAM238B, HMGB1P12, ZNF971P, RP11-116B19.2, RPS15AP38, RPS6P16, EPS8L3, AIFM1P1, RP11-200A13.2, RPL7P26, AC024937.2, PCOTH, EIF4E2P2, PHGR1, RP11-83M16.1, HNRNPA1P19, RP11-383G10.3, RP11-416L21.1, CH17-248H7.3, GLYATL3, AC009965.1, RFKP2, TRIM60P17, APOOP4,
ACY3, MTCO1P42, RP1-49C23.1, LY6G6D, RP11-26H16.1, RP11-366L18.1, RP11-1099M24.8, AC004004.2, INSL3, RP1-138B7.4, RSL24D1P4, DDC, NACAP5, RP11-111F5.6, RPL21P121, AC005077.5, AP000281.1, SUMO2P3, RP1-128O3.5, USP9YP4, RP11-445N18.3, RP5-878I13.1, RPS15AP24, AC004837.3, DUX4L4,
AC013262.1, RPL13AP23, AC104634.3, RP11-336N8.3, SSMEM1, HMGB1P31, UBE2V2P2, RP11-504G3.4, AC005019.2, RPL12P36, AC009362.2, OR7D4, RP11-368M16.7, SMIM24, RP11-1212A22.7, HSPE1P6, CDX2, LGALS4, RP11-366M4.1, MYO1A, MCRIP2P1, RP11-552E4.3, TPT1P14, NACAP6, CMB9-14B22.1,
PSMD4P1, OR5AN1, SFTPC, RP5-1061H20.3, RP11-726G23.12, C8orf74, KRT18P11, FAM3D, RP11-400K9.1, PDCD5P2, RP13-580B18.1, CTC-505O3.1, CTD-2224J9.8, EIF4A2P4, RP11-734J24.1, RP1-177A13.1, AC097711.1, GPA33, CTD-2290P7.1, RPS12P18, RP11-84H6.1, RPL23AP78, RPS20P2, RP11-681N23.1, KRT8P21,
RPL7P45, RP11-433O3.1, KRT18P3, RP11-73B2.6, RP11-378J18.6, LY6G6F, RP11-405A12.1, STX19, KRT18P45, HMGB1P9, CCT5P1, RPL23AP18, RP11-112N19.2, SFTPA1, RP11-176H8.3, RP11-603K19.1, RP1-228H13.1, KB-226F1.4, CH17-39B16.1, RP1-303A1.1, RP11-436H11.1, AC018463.5, RP11-151F5.2, NHERF4, ESAM,
RPS4XP7, PEBP1P2, RP11-466F5.4, PRH1, PBOV1, ARL6IP1P3, DUXA, HSPE1P2, RPL12P27, EEF1A1P21, NPIPB7, RPL23AP15, RPL13P2, RP11-254G11.1, RP3-323B6.1, COMT, CTB-47B8.1, CTD-2515H24.1, RP11-27M5.1, RP11-164A6.1, CLRN3, RP11-30K9.1, AB019441.29, KRT18P52, ARHGDIG,
PFN1P11, ARPC3P5, TMSB4Y, RP11-240E2.2, RPL30P7, RPL5P28, HMGCS2, DNAJA1P2, RP1-273G13.2, RPL30P14, AHCYP4, PPIAP6, VDAC1P7, RPL3P10, RP11-301G23.1, CLLU1, KRT18P1, PPIAP33, GMCL2, RPL21P116, RP11-435F17.1, GPR15LG, AC007041.2, ERN2, RP3-507I15.1,
CLDN4, KRT18P40, RP11-219G10.1, RP11-407P18.1, KRT8P7, EOLA1, SPDYE17, CES2, ASCL2, SLC25A6P2, INTS5, KRT8P38, CTD-2244C20.1, PPIAP11, CTD-2183H9.3, PRAP1, TXNP4, RPL37P1, GAPDHP59, KRT18P18, ZNF235, PABPC1P2, ENPP6, RP11-216M21.9, RP11-522B15.6,
TRAT1, RP11-203F10.6, RP11-57C19.2, MBLAC1, MFNG, RPL21P39, TFEB, CTD-2538A21.1, PSMC1P3, IDH3G, KRT18P22, HSPD1P2, YBX1P6, RP1-7G5.5, APOOP5, AC091633.2, RP11-267D19.2, RPS4XP11, RPL27AP, VTI1BP1, KRT18P38, RP1-102E24.1, TPT1P1, HSD11B2, C11orf21,
RPL36P2, RP11-385J1.3, PABPC5, H3P44, KRT8P36, CCNI2, PRSS3, AC009413.2, TXNP1, PNPT1P1, RPL21P11, RPL23AP75, RP11-321A17.3, RP11-956J14.2, KRT8P1, RP11-255M6.1, VTI1BP2, KRT18P19, RP11-193E15.4, RPS27AP3, RP11-16F15.2, RP11-346C16.4, RPL12P35, RP11-397E7.1, PSMC1P11
